Set: Colon OXCO-1 PDB:200131 OXCO-1 CRC65
Species: Homo sapiens
Database: Enrichr library ProteomicsDB 2020
Set type: proteins with high abundance in a cell line or tissue by mass spectrometry
Resource: https://www.proteomicsdb.org/

Genes (385):
CYBRD1, STX16, RHOB, MLPH, SORBS1, MGAT5, XPA, HOMER3, ZNHIT6, CADPS, MID1, SLCO4A1, ATOX1, PEAK1, DCUN1D3, POLI, EXPH5, VPS37B, EPN2, ZFAND5, SH3RF1, ACOT7, VSNL1, PTPN14, EBAG9,
TNRC6C, NME1, FAT1, STMN2, CD109, ECI2, GZF1, ANXA1, PPFIBP1, GPC1, CDK17, VAMP3, S100A11, TPD52L2, VLDLR, MMP14, BMI1, SAMD4B, ASPH, PMS2P11, TEX2, ACTN4, CDC25C, FBXO11, LBH,
REST, SYNJ2, TDRKH, EPC1, ACTL6A, PKM, LRP8, MTUS1, PIEZO1, ZNF503, SLC5A3, BCOR, MTRF1L, TBC1D25, S100A2, TTL, PHF12, PLP2, KIF1B, TUSC3, ATF2, PHLDA1, CD99L2, TMEM59, BBLN,
OSBPL1A, PXN, DGAT1, NPC2, PHLDB1, PTS, MAF1, P4HA2, MYO9A, DCBLD2, C1orf116, YWHAZ, NABP2, TXNDC5, POM121C, ARHGAP12, MICAL2, CYB5B, SLC30A5, MACF1, IFT140, GEMIN7, ITPR3, KCTD9, CTNNBIP1,
WDR54, S100A16, SEMA4B, ECE1, ABL2, LAD1, RPS29, CAB39L, BCL2L15, AKTIP, AGAP1, C9orf40, LMTK2, TMEM65, CAV2, SCRIB, STEAP2, CELSR1, UBE2C, RBP1, METTL9, SMS, MCM8, METTL1, STK17A,
BCL9, PIGQ, SMARCC2, POFUT1, CES2, TRAF7, GCHFR, PAFAH1B2, SLFN11, KRT23, TMEM106B, SIK2, EIF5A2, KLK6, ZFP36L1, PFKFB3, LRP10, SOX9, TMEM259, CAPG, TATDN1, IRS2, TPCN1, HSPA12A, SLC2A1,
MAP3K6, MTCL2, PHLDB2, FKBP1A, CST7, UXS1, DSTN, SLC12A7, SLC30A6, KLF5, BARD1, NFAT5, YPEL5, VPS28, TGFB2, NDEL1, IRS1, TNS4, KCNN4, EVI5, STX2, TBCA, MRM1, ARL4C, SHROOM2,
EPB41L1, ITFG1, CASZ1, TMT1B, AKAP10, ALKBH3, CDCP1, PLOD2, YWHAQ, SLC41A3, PDLIM4, LATS1, KIAA1191, G6PC3, USP6NL, ULK3, B3GLCT, CTSB, TIMP2, SNX9, SMAD5, RAD17, RUVBL2, MT-ND6, MANSC1,
KDM5C, FZD6, PFKFB4, VPS13B, NRP1, PAM, OSBP2, MBOAT7, ZBTB2, CADM4, GABARAPL1, SLC16A3, ITGB6, MAPK7, FANCA, IGFBP4, KIF16B, MLLT11, TMEM131, OBSL1, NSMAF, MED21, ITGA1, ENO2, STEAP1,
DPY19L1, SMAD1, PDP1, SMURF2, EHBP1, DERL1, ABCD4, AMOTL2, DMXL2, SNTB1, ITGB1, CALB2, TBC1D9B, ATP1A1, NXT1, TOMM34, TMX3, GTF2IRD1, SNX33, DNAL1, CDC42BPA, C14orf119, PFKFB2, BCAR3, ANKFY1,
AP3M2, CAPZA1, NHERF2, AXIN1, LRRC42, STARD13, ATG16L1, FAAP100, NAV2, SH3BP4, MBOAT2, ARHGEF40, SHB, OSBPL6, RBFA, RAP2A, TGFBR1, SREBF2, RPP25, HABP4, ERCC1, SNX18, PYGO2, RABIF, ABCD1,
DYNC1I1, AFF4, GTF2H5, PHF21A, IFT172, SH3BGRL3, PDLIM3, BBX, WDR73, HEXB, LYST, PTPRE, IGFBP6, SLC38A9, VMA21, SH3KBP1, RB1CC1, SETX, STRA6, TSC22D1, TMEM237, FCER1G, PJA2, HDAC4, ARHGAP21,
ATP9A, OSBPL5, PPP1R9A, SSH1, TPRG1L, HPCAL1, DYNLT3, ABCC1, SHKBP1, PIAS2, ESYT2, PADI2, SPCS1, CSRP1, CBFA2T2, NTAN1, FOSL1, TGM2, ATP1B3, UBE2B, IQSEC2, FBXL6, PEG10, BIN3, SNX14,
MTAP, CAPN2, TBX3, STIP1, KATNAL1, MTRR, ARL15, ERF, SLC23A2, KDM6A, BNIP3L, SHROOM1, RGL2, KCTD5, MAOB, PTRH1, SDCBP, PLCG1, TMEM184C, NUDT14, CCDC33, C6orf120, S100A10, HSPH1, ME1,
CHPF, CTSL, MTNAP1, OTUD7B, RECQL4, KRT20, RPS4X, ALKBH2, GLCE, NDRG1, MYO10, PARD6B, GFPT2, HJURP, NKIRAS2, IGF1R, PPL, FNDC3B, AFAP1L2, SLC1A5, LPCAT2, PLXNA2, RALGAPA2, USP40, YIF1B,
TINAGL1, RASAL1, B3GALT6, TMEM123, SLC20A1, KIF4A, NGEF, TMSB10, ITGA3, NANP
